Compound: DANICAMTIV
Species: Homo sapiens
Database: Probes & Drugs

Targets (7):
- MYL3 (myosin light chain 3): activator; drug target
- MYL2 (myosin light chain 2): activator; drug target
- MYL4 (myosin light chain 4): activator; drug target
- MYH7 (myosin heavy chain 7): activator; drug target
- MYH7B (myosin heavy chain 7B): activator; drug target
- MYL7 (myosin light chain 7): activator; drug target
- MYH6 (myosin heavy chain 6): activator; drug target
